cell junction variant
Caenorhabditis elegans, WormBase phenotype annotations

Animals exhibit variations in the specialized region of connection between two cells or between a cell and the extracellular matrix compared to control.

Identifier: WBPhenotype:0001657
Parent terms: is a cell membrane morphology variant
Child terms with annotated genes: synapse morphology variant (75); intercellular junction variant (22); cell adhesion variant (4)

Genes whose perturbation gives this phenotype (5):
- dlg-1 (Disks large homolog 1): (RNAi) WBPaper00004765; (RNAi) WBPaper00004510
- let-413 (PDZ domain-containing protein;Protein Scribble homolog let-413): (RNAi) WBPaper00004765; (RNAi) WBPaper00048594
- smo-1 (Small ubiquitin-related modifier): (allele) WBPaper00035491
- zoo-1 (Tight junction protein ZO-1): (RNAi) WBPaper00032115
- K12C11.1 (Peptidase M24 domain-containing protein;Xaa-Pro dipeptidase): (allele) WBPaper00035491

Further genes annotated to more specific terms (97):
abi-1, add-1, apa-2, bltp-3B, C34C12.9, cdc-42, ced-10, ced-5, ceh-13, cima-1, cla-1, clec-38, daf-7, dbl-1, dyci-1, eat-6, egl-15, ehs-1, F58E10.8, fsn-1, gex-3, goa-1, hbl-1, hlb-1, hmp-1,
hmp-2, hmr-1, inx-19, irx-1, kcc-2, let-4, let-502, let-725, lin-12, lin-23, linc-109, M04C9.10, mcu-1, mec-12, mec-15, mec-7, mel-46, mig-10, mir-2, nid-1, nlr-1, nra-2, nra-4, nrde-4, oig-4,
pes-7, plr-1, ppfr-1, pst-1, pxf-1, R07G3.8, rab-3, ribo-1, ric-7, rpm-1, rsu-1, sad-1, sng-1, snn-1, syd-1, syd-2, syd-9, syg-2, T06A10.108, T10A3.2, T10A3.5, T23G4.128, tba-1, tlp-1, ulp-2,
unc-1, unc-10, unc-104, unc-11, unc-2, unc-26, unc-33, unc-36, unc-40, unc-43, unc-44, unc-5, unc-55, unc-6, unc-7, unc-77, unc-9, unc-94, uncp-18, wts-1, wve-1, zen-4
